Relations of Homo sapiens IP6K3 in curated interaction databases, through Pathway Commons

IP6K3 interacts with ACP7 (IntAct/BioGRID) [PMID 28514442, 33961781]; BAG6 (IntAct/BioGRID) [PMID 26496610]; BAIAP2L1 (IntAct/BioGRID) [PMID 26496610]; ELP3 (IntAct/BioGRID) [PMID 26496610]; FHL5 (IntAct/BioGRID) [PMID 32296183]; KRTAP10-8 (IntAct/BioGRID) [PMID 32296183]; L3HYPDH (IntAct/BioGRID) [PMID 28514442, 33961781]; LNX1 (IntAct/BioGRID) [PMID 32296183]; MAP3K3 (IntAct/BioGRID) [PMID 26496610]; MAPK3 (IntAct/BioGRID) [PMID 26496610]; MED4 (IntAct/BioGRID) [PMID 32296183]; MEOX2 (BioGRID) [PMID 32296183]; NECAB1 (IntAct/BioGRID) [PMID 28514442, 33961781]; NIF3L1 (IntAct/BioGRID) [PMID 32296183]; NOTO (IntAct/BioGRID) [PMID 32296183]; NUP107 (IntAct/BioGRID) [PMID 26496610]; PCCA (IntAct/BioGRID) [PMID 26496610]; PCYT1A (IntAct/BioGRID) [PMID 28514442, 33961781]; PHF21A (IntAct/BioGRID) [PMID 26496610]; POLR2E (IntAct/BioGRID) [PMID 32296183]; PROZ (IntAct/BioGRID) [PMID 28514442, 33961781]; SMAD3 (IntAct/BioGRID) [PMID 26496610]; SRRT (IntAct/BioGRID) [PMID 26496610]; TARDBP (IntAct/BioGRID) [PMID 26496610]; TRAF2 (IntAct/BioGRID) [PMID 32296183].
IP6K3 interacts with TRAF3 (IntAct/BioGRID) [PMID 32296183]; TRIM27 (IntAct/BioGRID) [PMID 32296183]; TRIP6 (IntAct/BioGRID) [PMID 32296183]; UBL4A (IntAct/BioGRID) [PMID 26496610]; ZNF655 (IntAct/BioGRID) [PMID 32296183]; ZRANB1 (IntAct/BioGRID) [PMID 32296183].